Organism: Rattus norvegicus
Source: Gene Ontology annotations
Aspect: biological process
Evidence codes: IEA electronic annotation; ISO sequence orthology

Genes annotated directly (1):
- Pllp (plasmolipin): involved in, IEA; ISO

Further genes annotated to more specific terms (2):
Lrp1, Ptafr

GO term: regulation of transcytosis
Any process that modulates the frequency, rate or extent of transcytosis.
Identifier: GO:1904298
Parent terms: is a regulation of multicellular organismal process; is a regulation of vesicle-mediated transport
Regulates: regulates transcytosis
Child terms with annotated genes: positive regulation of transcytosis (2)
